Organism: Homo sapiens
Source: Enrichr library PFOCR Pathways 2023
Set type: genes read from a pathway figure of a published paper
Resource: https://pfocr.wikipathways.org/

Genes (15):
LPL, SNCA, IDE, BAD, TNF, ATF6, NCSTN, APP, BID, GSK3B, GNE, CPO, FADD, RYK, CASP3

Set: PMC6491842 F4
Study: PMC6491842
